Organism: Homo sapiens
Source: SMPDB, Enrichment Map gene sets

Genes (11):
- ABCB1 (ATP binding cassette subfamily B member 1)
- ABCC1 (ATP binding cassette subfamily C member 1 (ABCC1 blood group))
- ABCC10 (ATP binding cassette subfamily C member 10)
- ABCC2 (ATP binding cassette subfamily C member 2)
- ABCC3 (ATP binding cassette subfamily C member 3)
- CDKN1A (cyclin dependent kinase inhibitor 1A)
- CYP3A4 (cytochrome P450 family 3 subfamily A member 4)
- RALBP1 (ralA binding protein 1)
- TP53 (tumor protein p53)
- TUBA1B (tubulin alpha 1b)
- TUBB1 (tubulin beta 1 class VI)

Pathway: Vinorelbine Action Pathway
Identifier: SMP0000439
